Disease: autosomal recessive nonsyndromic deafness 123
Species: Mus musculus
Database: Alliance of Genome Resources disease annotations
Description: An autosomal recessive nonsyndromic deafness characterized by bilateral severe to profound hearing impairment with onset as early as the first decade of life that has material basis in homozygous mutation in the STX4 gene on chromosome 16p11.
Identifier: DOID:0070670
Synonyms: DFNB123
Parent terms: is a autosomal recessive nonsyndromic deafness
Evidence codes: IEA electronic annotation

Associated genes (1):
- Stx4a (syntaxin 4A (placental)): implicated via orthology, IEA based on STX4 (Hsa)
